microRNA set: GO0006644 phospholipid metabolic process
Species: Rattus norvegicus
Database: miEAA, miRWalk GO mature

microRNAs (5):
rno-let-7a-5p, rno-let-7d-5p, rno-let-7e, rno-let-7e-5p, rno-miR-494-3p
